SLC25A11 (Homo sapiens): relations recorded in MSigDB transcription factor motif sets

SLC25A11 has its expression controlled by E2F1; ZIC2.